Gene set: TG(18:3(6Z,9Z,12Z)/20:3n6/22:2(13Z,16Z))
Species: Homo sapiens
Database: Harmonizome dataset HMDB Metabolites of Enzymes
Link: http://www.hmdb.ca/metabolites/HMDB53101
Set type: metabolite
Association: protein-metabolite associations by manual literature curation
Measurement: association by literature curation

Genes (34):
- MOGAT2 (monoacylglycerol O-acyltransferase 2)
- LIPG (lipase G, endothelial type)
- DGAT2 (diacylglycerol O-acyltransferase 2)
- LIPC (lipase C, hepatic type)
- PNLIP (pancreatic lipase)
- LIPE (lipase E, hormone sensitive type)
- LIPA (lipase A, lysosomal acid type)
- PNLIPRP2 (pancreatic lipase related protein 2 (gene/pseudogene))
- CEL (carboxyl ester lipase)
- DGAT1 (diacylglycerol O-acyltransferase 1)
- PNPLA3 (patatin like domain 3, 1-acylglycerol-3-phosphate O-acyltransferase)
- P4HB (prolyl 4-hydroxylase subunit beta)
- PLB1 (phospholipase B1)
- MGLL (monoglyceride lipase)
- APOA4 (apolipoprotein A4)
- CPT1B (carnitine palmitoyltransferase 1B)
- MOGAT3 (monoacylglycerol O-acyltransferase 3)
- CETP (cholesteryl ester transfer protein)
- PNPLA4 (patatin like domain 4, phospholipase and triacylglycerol lipase)
- APOA1 (apolipoprotein A1)
- LPL (lipoprotein lipase)
- APOA5 (apolipoprotein A5)
- MTTP (microsomal triglyceride transfer protein)
- APOB (apolipoprotein B)
- APOE (apolipoprotein E)
- PNLIPRP1 (pancreatic lipase related protein 1)
- CPT2 (carnitine palmitoyltransferase 2)
- MOGAT1 (monoacylglycerol O-acyltransferase 1)
- LIPF (lipase F, gastric type)
- CD36 (CD36 molecule (CD36 blood group))
- SLC27A1 (solute carrier family 27 member 1)
- CES1 (carboxylesterase 1)
- APOC3 (apolipoprotein C3)
- CPT1A (carnitine palmitoyltransferase 1A)
